microRNA set: positive regulation of release of cytochrome c from mitochondria (GO:0090200)
Species: Homo sapiens
Database: miEAA, GO Annotations indirect mature

microRNAs (668):
hsa-miR-587, hsa-miR-5583-5p, hsa-miR-139-3p, hsa-miR-518d-5p, hsa-miR-301a-3p, hsa-miR-1285-3p, hsa-miR-1264, hsa-miR-193b-3p, hsa-miR-6083, hsa-miR-3688-5p, hsa-miR-518f-5p, hsa-miR-3179, hsa-miR-144-3p, hsa-miR-519a-5p, hsa-miR-98-5p, hsa-miR-4777-5p, hsa-miR-7110-3p, hsa-miR-1253, hsa-miR-378a-5p, hsa-miR-624-3p, hsa-miR-1270, hsa-miR-3202, hsa-miR-133a-5p, hsa-miR-149-3p, hsa-miR-4644,
hsa-miR-1279, hsa-miR-450b-5p, hsa-miR-132-3p, hsa-miR-3666, hsa-miR-4286, hsa-let-7b-5p, hsa-miR-4745-5p, hsa-miR-5586-3p, hsa-miR-1251-3p, hsa-miR-181c-5p, hsa-miR-92a-3p, hsa-miR-128-3p, hsa-miR-4650-3p, hsa-miR-570-5p, hsa-miR-942-3p, hsa-miR-494-3p, hsa-miR-4516, hsa-miR-548aw, hsa-miR-6820-5p, hsa-miR-7848-3p, hsa-miR-568, hsa-miR-527, hsa-miR-122-5p, hsa-miR-3681-3p, hsa-miR-214-3p,
hsa-miR-15b-5p, hsa-miR-513c-5p, hsa-miR-4275, hsa-miR-30c-5p, hsa-miR-20a-3p, hsa-miR-2467-3p, hsa-miR-4280, hsa-miR-4517, hsa-miR-4698, hsa-miR-765, hsa-miR-4755-5p, hsa-miR-766-3p, hsa-miR-203b-5p, hsa-miR-6073, hsa-miR-4276, hsa-miR-590-3p, hsa-miR-6813-5p, hsa-miR-346, hsa-miR-140-5p, hsa-miR-8071, hsa-miR-4295, hsa-miR-5589-5p, hsa-miR-519a-3p, hsa-let-7d-5p, hsa-miR-3975,
hsa-miR-8057, hsa-miR-518e-5p, hsa-miR-151a-5p, hsa-miR-449b-5p, hsa-miR-215-5p, hsa-miR-3689a-3p, hsa-miR-4460, hsa-miR-150-5p, hsa-miR-4469, hsa-miR-3145-5p, hsa-miR-1225-3p, hsa-miR-492, hsa-miR-8084, hsa-miR-4324, hsa-miR-507, hsa-miR-380-3p, hsa-miR-5197-5p, hsa-miR-491-5p, hsa-miR-504-5p, hsa-miR-142-3p, hsa-miR-6825-5p, hsa-miR-3692-5p, hsa-miR-4678, hsa-miR-548ap-3p, hsa-miR-423-3p,
hsa-miR-3651, hsa-miR-1915-3p, hsa-miR-1207-5p, hsa-miR-4786-3p, hsa-miR-4465, hsa-miR-6835-5p, hsa-miR-203a-5p, hsa-miR-638, hsa-miR-518a-5p, hsa-miR-4251, hsa-miR-4256, hsa-miR-106a-3p, hsa-miR-378j, hsa-miR-4790-3p, hsa-miR-4438, hsa-miR-1255b-2-3p, hsa-miR-1468-3p, hsa-miR-8073, hsa-miR-6756-5p, hsa-miR-125b-2-3p, hsa-miR-548ag, hsa-miR-17-5p, hsa-miR-374b-5p, hsa-miR-3192-3p, hsa-miR-513a-5p,
hsa-miR-26a-5p, hsa-miR-548aj-5p, hsa-miR-200a-3p, hsa-miR-5583-3p, hsa-miR-6765-5p, hsa-miR-589-5p, hsa-miR-552-5p, hsa-miR-200b-3p, hsa-miR-612, hsa-miR-3652, hsa-miR-632, hsa-miR-1273h-5p, hsa-miR-1244, hsa-miR-4495, hsa-miR-3065-5p, hsa-miR-4733-3p, hsa-miR-126-5p, hsa-miR-30d-3p, hsa-miR-143-3p, hsa-miR-1252-3p, hsa-miR-548c-3p, hsa-miR-631, hsa-miR-6718-5p, hsa-miR-211-5p, hsa-miR-1233-5p,
hsa-miR-204-5p, hsa-miR-6757-3p, hsa-miR-29a-5p, hsa-miR-200c-3p, hsa-miR-519c-5p, hsa-miR-449b-3p, hsa-miR-593-5p, hsa-miR-4502, hsa-miR-6074, hsa-miR-766-5p, hsa-miR-548av-3p, hsa-miR-6819-3p, hsa-miR-190a-3p, hsa-miR-130b-3p, hsa-miR-4714-3p, hsa-let-7e-5p, hsa-miR-150-3p, hsa-miR-7157-5p, hsa-miR-3689b-3p, hsa-miR-485-5p, hsa-miR-526a-5p, hsa-miR-6746-5p, hsa-miR-103a-3p, hsa-miR-1298-5p, hsa-miR-4506,
hsa-miR-6764-5p, hsa-miR-6516-5p, hsa-miR-1470, hsa-miR-3188, hsa-miR-185-5p, hsa-miR-18a-3p, hsa-miR-192-5p, hsa-miR-148b-3p, hsa-miR-6809-3p, hsa-miR-6750-3p, hsa-miR-4433a-3p, hsa-miR-10b-5p, hsa-miR-6787-3p, hsa-miR-4481, hsa-miR-759, hsa-miR-4708-5p, hsa-miR-367-3p, hsa-miR-208a-3p, hsa-miR-193b-5p, hsa-miR-148a-3p, hsa-miR-205-3p, hsa-miR-5003-5p, hsa-miR-451a, hsa-miR-141-5p, hsa-miR-3173-3p,
hsa-miR-32-3p, hsa-miR-1304-5p, hsa-miR-890, hsa-miR-30c-2-3p, hsa-miR-105-5p, hsa-miR-6788-5p, hsa-miR-6839-5p, hsa-miR-6842-5p, hsa-miR-1294, hsa-miR-6130, hsa-miR-523-5p, hsa-miR-5692a, hsa-miR-130a-3p, hsa-miR-379-3p, hsa-miR-6797-5p, hsa-miR-4779, hsa-miR-219b-3p, hsa-miR-1227-3p, hsa-miR-4767, hsa-miR-1909-3p, hsa-miR-6758-3p, hsa-miR-125a-5p, hsa-miR-548au-3p, hsa-miR-6124, hsa-miR-5587-3p,
hsa-miR-6088, hsa-miR-4509, hsa-miR-6734-5p, hsa-miR-4523, hsa-miR-4500, hsa-miR-301b-3p, hsa-miR-6778-5p, hsa-miR-576-3p, hsa-miR-208b-3p, hsa-miR-4434, hsa-miR-335-3p, hsa-miR-4699-3p, hsa-miR-505-5p, hsa-miR-320a-3p, hsa-miR-30a-5p, hsa-miR-3165, hsa-miR-106b-5p, hsa-miR-3680-3p, hsa-miR-4271, hsa-miR-3150b-3p, hsa-miR-4685-3p, hsa-miR-27b-3p, hsa-miR-17-3p, hsa-miR-223-3p, hsa-miR-92b-5p,
hsa-miR-28-5p, hsa-miR-30d-5p, hsa-miR-580-3p, hsa-miR-449a, hsa-miR-93-5p, hsa-miR-4524a-3p, hsa-miR-4725-3p, hsa-miR-24-3p, hsa-miR-7110-5p, hsa-miR-4430, hsa-miR-6836-3p, hsa-miR-6785-5p, hsa-miR-101-3p, hsa-miR-298, hsa-miR-6889-3p, hsa-miR-1972, hsa-miR-642a-5p, hsa-miR-522-3p, hsa-miR-519d-3p, hsa-miR-6778-3p, hsa-miR-4424, hsa-miR-548ba, hsa-miR-4477a, hsa-miR-155-5p, hsa-let-7f-5p,
hsa-miR-2116-5p, hsa-miR-4750-3p, hsa-miR-6086, hsa-miR-4300, hsa-miR-4775, hsa-miR-222-3p, hsa-miR-3689c, hsa-miR-6722-3p, hsa-miR-7152-5p, hsa-miR-28-3p, hsa-miR-6515-3p, hsa-miR-223-5p, hsa-miR-4653-3p, hsa-miR-30e-3p, hsa-miR-6779-5p, hsa-miR-3199, hsa-miR-3943, hsa-miR-2110, hsa-miR-892b, hsa-miR-6765-3p, hsa-miR-30a-3p, hsa-miR-4288, hsa-miR-483-3p, hsa-miR-663a, hsa-miR-6807-5p,
hsa-miR-877-3p, hsa-miR-30b-3p, hsa-miR-548f-5p, hsa-miR-20b-5p, hsa-miR-1284, hsa-miR-3622a-3p, hsa-miR-6837-3p, hsa-miR-6817-3p, hsa-miR-6878-5p, hsa-miR-6766-5p, hsa-miR-26b-5p, hsa-miR-608, hsa-miR-3169, hsa-miR-4726-3p, hsa-miR-6788-3p, hsa-miR-1200, hsa-miR-5196-3p, hsa-miR-3978, hsa-miR-5693, hsa-miR-660-3p, hsa-miR-375-3p, hsa-miR-4760-3p, hsa-miR-548o-3p, hsa-miR-6751-5p, hsa-miR-4697-3p,
hsa-miR-4307, hsa-miR-6882-5p, hsa-miR-1185-2-3p, hsa-miR-224-3p, hsa-miR-569, hsa-miR-4744, hsa-miR-193a-3p, hsa-miR-6755-5p, hsa-miR-6499-3p, hsa-miR-7150, hsa-miR-519b-5p, hsa-miR-626, hsa-miR-3664-3p, hsa-miR-455-3p, hsa-miR-4781-5p, hsa-miR-125b-5p, hsa-miR-557, hsa-miR-4476, hsa-miR-296-5p, hsa-miR-20b-3p, hsa-miR-488-3p, hsa-miR-6731-5p, hsa-miR-3606-5p, hsa-miR-3662, hsa-miR-363-3p,
hsa-miR-548ah-5p, hsa-miR-32-5p, hsa-miR-16-1-3p, hsa-miR-4762-3p, hsa-miR-338-5p, hsa-miR-5697, hsa-miR-221-3p, hsa-miR-6833-3p, hsa-miR-16-2-3p, hsa-miR-5700, hsa-miR-6753-5p, hsa-miR-4310, hsa-miR-330-3p, hsa-miR-1245b-3p, hsa-miR-660-5p, hsa-miR-6760-5p, hsa-miR-6127, hsa-miR-488-5p, hsa-miR-4789-3p, hsa-miR-6726-5p, hsa-miR-300, hsa-miR-4432, hsa-miR-4763-3p, hsa-miR-4638-5p, hsa-miR-887-5p,
hsa-miR-29a-3p, hsa-miR-6873-5p, hsa-miR-3135b, hsa-miR-92a-2-5p, hsa-miR-5703, hsa-miR-4753-5p, hsa-miR-937-5p, hsa-let-7f-2-3p, hsa-miR-34c-5p, hsa-miR-5580-3p, hsa-miR-297, hsa-miR-655-3p, hsa-miR-5589-3p, hsa-miR-25-3p, hsa-miR-1252-5p, hsa-miR-6828-5p, hsa-miR-7153-5p, hsa-miR-216a-3p, hsa-miR-1910-5p, hsa-miR-365a-3p, hsa-miR-101-5p, hsa-miR-423-5p, hsa-miR-5683, hsa-miR-625-5p, hsa-miR-4770,
hsa-miR-6884-5p, hsa-miR-4450, hsa-miR-4716-5p, hsa-miR-151b, hsa-miR-411-3p, hsa-miR-4524b-3p, hsa-miR-641, hsa-miR-3152-5p, hsa-miR-6749-3p, hsa-miR-548ai, hsa-miR-511-3p, hsa-miR-6795-3p, hsa-miR-620, hsa-miR-92b-3p, hsa-miR-6803-5p, hsa-miR-4458, hsa-miR-3646, hsa-miR-548aa, hsa-miR-302f, hsa-miR-4796-3p, hsa-miR-8076, hsa-miR-1233-3p, hsa-miR-145-5p, hsa-miR-6780b-5p, hsa-miR-6877-3p,
hsa-miR-4680-5p, hsa-miR-6089, hsa-miR-4738-3p, hsa-miR-197-3p, hsa-miR-3622b-3p, hsa-miR-133b, hsa-miR-323a-3p, hsa-miR-1247-3p, hsa-miR-623, hsa-miR-4694-3p, hsa-miR-93-3p, hsa-miR-6090, hsa-miR-676-5p, hsa-miR-6876-5p, hsa-miR-8064, hsa-miR-8087, hsa-miR-524-5p, hsa-miR-3124-3p, hsa-miR-10a-5p, hsa-miR-3121-3p, hsa-miR-8063, hsa-miR-6754-3p, hsa-miR-339-5p, hsa-miR-5591-3p, hsa-miR-643,
hsa-miR-6874-3p, hsa-miR-30c-1-3p, hsa-miR-885-3p, hsa-miR-186-5p, hsa-miR-888-5p, hsa-miR-603, hsa-miR-1297, hsa-let-7c-5p, hsa-miR-3184-5p, hsa-miR-6873-3p, hsa-miR-30b-5p, hsa-miR-335-5p, hsa-miR-1266-5p, hsa-miR-518c-3p, hsa-miR-3120-5p, hsa-miR-323a-5p, hsa-miR-6508-5p, hsa-miR-3924, hsa-miR-197-5p, hsa-miR-1296-3p, hsa-let-7a-5p, hsa-miR-7109-3p, hsa-miR-2053, hsa-let-7g-5p, hsa-miR-541-3p,
hsa-miR-4768-5p, hsa-miR-8085, hsa-miR-448, hsa-miR-6752-5p, hsa-miR-561-5p, hsa-miR-3922-5p, hsa-miR-4264, hsa-miR-5193, hsa-miR-5194, hsa-miR-16-5p, hsa-miR-510-3p, hsa-miR-4710, hsa-miR-5007-5p, hsa-miR-19a-3p, hsa-miR-20a-5p, hsa-miR-429, hsa-miR-181d-5p, hsa-miR-3132, hsa-miR-5591-5p, hsa-miR-4736, hsa-miR-146b-5p, hsa-miR-6891-5p, hsa-miR-708-3p, hsa-miR-3129-3p, hsa-miR-3156-5p,
hsa-miR-340-5p, hsa-miR-7-5p, hsa-miR-562, hsa-miR-876-3p, hsa-miR-548t-3p, hsa-miR-21-5p, hsa-miR-6738-5p, hsa-miR-187-5p, hsa-miR-570-3p, hsa-miR-934, hsa-miR-4284, hsa-miR-6832-3p, hsa-miR-1228-3p, hsa-miR-1257, hsa-miR-5000-5p, hsa-miR-4316, hsa-miR-516b-5p, hsa-miR-149-5p, hsa-miR-330-5p, hsa-miR-365a-5p, hsa-miR-605-5p, hsa-miR-377-5p, hsa-miR-4457, hsa-miR-4651, hsa-miR-365b-5p,
hsa-miR-519c-3p, hsa-miR-4518, hsa-miR-148b-5p, hsa-miR-29b-3p, hsa-miR-3120-3p, hsa-miR-558, hsa-miR-1323, hsa-miR-19b-3p, hsa-miR-202-3p, hsa-miR-3663-3p, hsa-miR-1228-5p, hsa-miR-15a-5p, hsa-miR-5006-3p, hsa-miR-607, hsa-miR-6133, hsa-miR-125b-1-3p, hsa-miR-6880-5p, hsa-miR-4306, hsa-miR-7154-3p, hsa-miR-1185-1-3p, hsa-miR-3185, hsa-miR-1914-3p, hsa-miR-548g-5p, hsa-miR-4755-3p, hsa-miR-4531,
hsa-miR-4695-3p, hsa-miR-3617-5p, hsa-miR-3074-5p, hsa-miR-4528, hsa-miR-1-3p, hsa-miR-6876-3p, hsa-miR-5008-5p, hsa-miR-3609, hsa-miR-4507, hsa-miR-7853-5p, hsa-miR-146a-5p, hsa-miR-3942-3p, hsa-miR-27a-3p, hsa-miR-526b-3p, hsa-miR-6883-5p, hsa-miR-195-3p, hsa-miR-3661, hsa-miR-6129, hsa-miR-214-5p, hsa-miR-654-5p, hsa-miR-4682, hsa-miR-6071, hsa-miR-4728-5p, hsa-miR-454-3p, hsa-miR-195-5p,
hsa-miR-124-3p, hsa-miR-4649-3p, hsa-miR-5702, hsa-miR-4425, hsa-miR-9-3p, hsa-miR-8052, hsa-miR-331-3p, hsa-miR-9-5p, hsa-miR-2276-5p, hsa-miR-491-3p, hsa-miR-3161, hsa-miR-30e-5p, hsa-miR-4677-5p, hsa-miR-4650-5p, hsa-miR-520c-5p, hsa-miR-6502-3p, hsa-miR-181b-5p, hsa-miR-129-5p, hsa-miR-181a-5p, hsa-miR-3529-3p, hsa-miR-6795-5p, hsa-miR-1272, hsa-miR-221-5p, hsa-miR-8485, hsa-miR-665,
hsa-miR-6892-3p, hsa-miR-2861, hsa-miR-377-3p, hsa-miR-6840-3p, hsa-miR-6887-5p, hsa-miR-361-3p, hsa-miR-599, hsa-miR-8067, hsa-miR-194-3p, hsa-miR-6769a-5p, hsa-miR-3688-3p, hsa-miR-412-3p, hsa-miR-139-5p, hsa-miR-3679-3p, hsa-miR-26a-1-3p, hsa-miR-155-3p, hsa-miR-1537-3p, hsa-miR-615-3p, hsa-miR-6085, hsa-miR-499a-5p, hsa-miR-374c-5p, hsa-miR-4308, hsa-miR-302a-5p, hsa-miR-4733-5p, hsa-miR-18a-5p,
hsa-miR-34a-5p, hsa-miR-519b-3p, hsa-miR-4487, hsa-miR-6827-5p, hsa-miR-622, hsa-miR-5011-5p, hsa-miR-577, hsa-miR-4510, hsa-let-7i-5p, hsa-miR-4795-3p, hsa-miR-106a-5p, hsa-miR-920, hsa-miR-4762-5p, hsa-miR-3684, hsa-miR-3160-3p, hsa-miR-2467-5p, hsa-miR-548v, hsa-miR-1249-5p, hsa-miR-22-5p, hsa-miR-3940-5p, hsa-miR-548x-5p, hsa-miR-15b-3p, hsa-miR-4784, hsa-miR-4287, hsa-miR-338-3p,
hsa-miR-6769b-5p, hsa-miR-544b, hsa-miR-92a-1-5p, hsa-miR-6792-5p, hsa-miR-522-5p, hsa-miR-4667-3p, hsa-miR-4640-3p, hsa-miR-5587-5p, hsa-miR-324-5p, hsa-miR-29c-3p, hsa-miR-6894-5p, hsa-miR-5003-3p, hsa-miR-4795-5p, hsa-miR-514b-5p, hsa-miR-6780a-5p, hsa-miR-484, hsa-miR-513b-3p, hsa-miR-210-3p
